Gene set: Cherubism
Species: Homo sapiens
Database: Enrichr library Rare Diseases AutoRIF Gene Lists
Set type: genes associated with a disease
Resource: https://amp.pharm.mssm.edu/geneshot/

Genes (79):
PARP2, CCL3L3, MAL, HP, GAN, LYN, COL1A1, NF1, DISC1, SYK, WWTR1, BRCA1, CD5, PARP1, PTPN11, COL28A1, ANO5, FAT4, SH3BP2, CAPS2, PSTPIP2, ARC, SRI, SP7, DMP1,
TLR4, WWOX, BORA, RAC1, CD68, ICAM1, ADO, ARHGEF1, LAT, SOS1, SRC, CAST, FOS, MSX1, PTH, BAMBI, TNFSF11, FMR1, PCNA, TNKS2, NFATC1, POLE, TLR2, TAFAZZIN, TNKS,
RAC2, VAV1, TNF, RUNX2, CD19, BRAF, TNFRSF11B, MARCO, CBL, PTH1R, TNFRSF11A, MME, ADM, CASP3, CCL4L2, FGFR3, CA2, MSC, MMP14, MYD88, BCR, LPIN2, CAPS, SPP1, USP6,
RNF146, ACP5, BAD, GCG
